Phenotype: abnormal respiratory function
Species: Mus musculus
Database: Mouse Genome Informatics, Mammalian Phenotype annotations of single-gene genotypes
Description: anomaly in any measure of the processes involved in respiration
Identifier: MP:0002327
Parent terms: is a abnormal respiration
Child terms with annotated genes: abnormal breathing pattern (306); abnormal forced expiratory flow rates (3); abnormal airway resistance (41); abnormal bronchial provocation (59)
Further genes annotated only to more specific terms: 397

Genes whose perturbation gives this phenotype (13):
- Ache (acetylcholinesterase): Ache<tm1.1Pata>/Ache<tm1.1Pata> PMID:18977317; Ache<tm4Pata>/Ache<tm4Pata> PMID:18977317
- Atp1a3 (ATPase, Na+/K+ transporting, alpha 3 polypeptide): Atp1a3<tm1.1Kwk>/Atp1a3<tm1.1Kwk> PMID:23652595
- Cisd2 (CDGSH iron sulfur domain 2): Cisd2<tm1Tfts>/Cisd2<tm1Tfts> PMID:19451219
- Cyld (CYLD lysine 63 deubiquitinase): Cyld<tm1.1Gmos>/Cyld<tm1.1Gmos> PMID:19412431
- Gls (glutaminase): Gls<tm1Sray>/Gls<tm1Sray> PMID:16641247
- Ighmbp2 (immunoglobulin mu DNA binding protein 2): Ighmbp2<em1Cll>/Ighmbp2<em1Cll> PMID:34726235
- Mfap4 (microfibrillar-associated protein 4): Mfap4<tm1Ascr>/Mfap4<tm1Ascr> PMID:26033354
- Phox2b (paired-like homeobox 2b): Phox2b<tm1.1Heno>/Phox2b<+> PMID:22922260; Phox2b<tm2.1Heno>/Phox2b<+> PMID:22922260
- Pitx3 (paired-like homeodomain transcription factor 3): Pitx3<eyl>/Pitx3<eyl> PMID:20033184
- Prkn (parkin RBR E3 ubiquitin protein ligase): Prkn<tm1Roo>/Prkn<tm1Roo> PMID:17623040
- Rarb (retinoic acid receptor, beta): Rarb<tm1Vgi>/Rarb<tm1Vgi> PMID:15635054
- Ticam1 (TIR domain containing adaptor molecule 1): Ticam1<Lps2>/Ticam1<Lps2> PMID:26015500
- Tlr3 (toll-like receptor 3): Tlr3<tm1Flv>/Tlr3<tm1Flv> PMID:26015500
